Organism: Homo sapiens
Source: Human Phenotype Ontology gene annotations

Genes with this phenotype in their diseases (1):
- BCL10 (BCL10 immune signaling adaptor): immunodeficiency 37 (OMIM:616098, 1/1)

Phenotype: Decreased central memory CD4+ T cell proportion
A reduced proportion of central memory CD4-positive memory T cells compared to the total number of T cells in the blood. These cells have the phenotype of CCR7-positive, CD127-positive, CD45RA-negative, CD45RO-positive, and CD25-negative.
Identifier: HP:0410388
Synonyms: Decreased proportion of CD4+ central memory cells; Decreased proportion of CD4-positive central memory cells; Decreased proportion of central memory CD4+, alpha-beta T cell; Reduced proportion of CD4+ central memory cells
Parent terms: is a Decreased CD4+ memory T cell proportion; is a Abnormal central memory CD4+ T cell proportion
